# HOXC13 (homeobox C13)

Organism: Homo sapiens
Source: ChEA3 tissue library, endocrine glands
Content: genes co-expressed with the factor in samples of this tissue

Co-expressed genes (300):
OR4K11P, RP11-244B22.7, CFAP53P1, RP11-115A15.4, RP11-747H12.4, AADACL4, CXorf51A, AC007568.1, RP11-568G20.2, HMGB3P2, RP11-572H4.1, NMNAT1P5, RP11-728D14.6, AC087499.7, RHEBP3, OR7E53P, PRAMEF4, RPL5P2, RPL23AP54, RP11-126F18.2, RPL23AP56, BRD7P6, INTS6P1, RP11-362A1.2, KB-1433G4.1,
RPS3AP17, OR5D16, OR4K1, RP11-339F13.2, GPATCH11P1, RPS15AP3, RP11-93H10.1, IFNA6, OR9G2P, RP11-59D5__B.3, UBE2DNL, RP11-983C2.1, OR10J7P, RP11-12D5.2, CYCTP, MESTP3, RP11-342F21.1, RP11-398A8.1, RP11-793H4.1, MTCO1P47, CICP19, RP11-296L22.7, FGF21, VN2R1P, HAUS4P1,
CTD-2197M16.1, ANKRD54P1, SOCS5P1, RP11-659P15.2, CTA-369K23.1, CYCSP17, OR4M1, OR5AM1P, HMGN1P20, RP11-241M13.2, AC062022.1, KRTAP21-2, RHOQP2, RP11-530I17.2, RP11-775B15.3, MTND2P15, RP11-342M1.6, MTATP6P9, OR11H6, MTCYBP5, RP11-618I10.2, KRTAP19-3, KB-1410C5.1, GRXCR2, TRIM64DP,
POLR3GP2, HOMER2P1, NANOGP3, RP13-210D15.1, RP11-124D9.1, RP11-205M3.1, SLC17A6, PAICSP7, FBP2P1, OR9H1, RP11-355I22.8, RP11-1217F2.18, MARK2P11, RP11-746P2.6, CTC-320C6.1, CTD-2028E8.1, MEMO1P5, RARRES2P6, FKBP4P7, OR6C76, OR7A15P, TRIM49, RP11-378I6.3, FMO11P, CDRT15P5,
RPL12P40, BECN2, FAT1P1, RP11-363G10.3, MTCO1P9, OR5B10P, ELOCP23, HMGB3P1, WI2-2118C23.2, MTND4LP10, SUMO2P5, MTCO2P21, PDCL3P7, FYTTD1P1, MYCLP1, MTCYBP31, ARF1P1, GJA10, RP11-61D1.3, RP11-328L11.1, PMM2P1, RP11-344N17.6, CTD-2151A2.2, RPL21P108, SUB1P2,
RPL7AP61, UBE2V1P5, PHB1P10, CA5AP1, MOS, ZNF519P1, MIX23P2, B3GNTL1P2, MTND2P6, USP9YP9, RP11-165D20.1, RP11-275O18.1, KRTAP8-1, RP11-170L3.2, RP11-204E4.4, OR5BS1, SLC25A51P3, RP5-998G20.1, GAPDHP50, AC105443.2, RP11-321C24.4, IGHVIII-44, HCFC2P1, AP000867.14, OR7E55P,
RPS24P7, OR9L1P, AC079248.1, OR51V1, OR4H12P, RP11-15D14.1, RPL39P33, AC004866.3, H3P41, RP4-735N21.1, SLC25A18P1, AC005229.5, RP11-955H22.2, BOLA3P2, MTND4P8, TCHHL1, CTD-2320J21.1, OR4Q3, LCE2D, CYP4F10P, VN1R8P, HIGD1AP4, CTD-2355J17.2, RP11-310K10.1, CH17-53B9.4,
OR4G1P, RP11-480O10.2, SPZ1, HMGN1P9, RP11-555K2.2, VN1R6P, CTBP2P5, OR1J2, MTND1P3, RP11-240G22.1, RP11-128A6.3, RP11-265D20.1, OR7E96P, RP11-1003J3.1, MTND3P12, OR51A5P, SEC63P2, CTD-2267D19.7, NXF4, B3GALNT2P1, RPS27P12, CTD-2160D9.1, LRRC72, GLYCAM1, LAMTOR3P1,
RP11-575N15.1, OR10T1P, USP9YP10, RP11-322A17.1, RP11-361M10.4, RP11-810K23.7, RPS20P20, RP11-925D8.3, RP11-393M18.5, DUTP3, ISCUP1, AC005034.2, RP11-293F5.8, DCAF8L1, DNAJA1P6, OR4A4P, IGLJCOR18, RP5-996D20.3, RP11-111A24.2, MEMO1P3, APOOP2, RP11-325K19.2, TXNP2, RP11-589C21.2, GCNT1P4,
CYB5AP5, RAB28P3, AC104843.4, KATNBL1P1, BECN1P2, OR4G11P, OR2M1P, OR52E3P, ATP6V0CP2, GNAI2P1, RP11-417D4.1, RP11-344G13.2, RP11-196D18.2, TMEM207, MTCYBP4, OR4A11P, RP11-1006G14.3, COX6CP11, CTD-2593A12.2, FAM90A6P, KRTAP9-8, MED28P5, MED6P1, OR8H1, RP11-291O7.1,
SOCS2P1, DEFB121, OR5BM1P, RP11-421N10.1, KRTAP15-1, TAAR3P, RP11-448N11.1, RP11-1114A5.6, AC124944.4, SERPINB12, RP1-92C4.1, RP11-216M21.9, AGGF1P9, MTND5P32, SSU72L3, RP11-665C16.8, OR4Q2, OR4A9P, CYP2C58P, AGGF1P7, KRT18P64, GXYLT1P1, RPL9P15, OR7G2, VN1R64P,
AC005178.1, OR51D1, MSRB1P1, LLPHP1, RP11-380I10.3, AGGF1P4, TMSB10P2, CH507-254M2.5, RP11-754I20.1, ATP5PDP3, OR11H2, RAB11AP2, CIR1P3, CYP1D1P, OR9I2P, RP11-118H4.3, AC127383.1, RP4-604G5.3, ACTR3BP1, WBP1LP4, MUPP, TXNP1, MTND6P17, RP11-500M10.1, AF038458.4
